# positive regulation of triglyceride biosynthetic process

Organism: Bos taurus
Source: Gene Ontology annotations
Aspect: biological process
Evidence codes: IDA direct assay; IEA electronic annotation; ISS sequence or structural similarity

Any process that increases the rate, frequency, or extent of triglyceride biosynthesis. Triglyceride biosynthesis is the collection of chemical reactions and pathways resulting in the formation of triglyceride, any triester of glycerol.

Genes annotated directly (7):
- CNEP1R1 (CTD nuclear envelope phosphatase 1 regulatory subunit 1): involved in, ISS; IEA
- CTDNEP1 (CTD nuclear envelope phosphatase 1): involved in, ISS; IEA
- GH1 (growth hormone 1): involved in, IDA (occurs in mammary gland; happens during lactation) PMID:2731415
- GPLD1 (glycosylphosphatidylinositol specific phospholipase D1): involved in, ISS
- MIR29B-2 (microRNA mir-29b-2): involved in, IDA (occurs in mammary gland epithelial cell) PMID:27854545
- PLIN5 (perilipin 5): involved in, ISS; IEA
- SLC27A1 (solute carrier family 27 member 1): involved in, IEA; ISS

Genes annotated directly: involved in, IEA (5):
- SCARB1 (scavenger receptor class B member 1)
- KAT5 (lysine acetyltransferase 5)
- NR1H3 (nuclear receptor subfamily 1 group H member 3)
- SREBF1 (sterol regulatory element binding transcription factor 1)
- LDLR (low density lipoprotein receptor)

Identifier: GO:0010867
Synonyms: positive regulation of triacylglycerol biosynthetic process
Parent terms: is a regulation of triglyceride biosynthetic process; is a positive regulation of lipid biosynthetic process; is a positive regulation of triglyceride metabolic process
Regulates: positively regulates triglyceride biosynthetic process
